bone giant cell tumor
Homo sapiens, Harmonizome dataset DISEASES Text-mining Gene-Disease Association Evidence Scores

A giant cell tumor and bone cancer and bone tissue neoplasm that results_in the presence of multinucleated giant cells (osteoclast-like cell). (Human Disease Ontology, DOID_4305)

Set type: disease
Association: gene-disease associations from automated text-mining of biomedical literature
Measurement: association by text-mining

Genes (116):
- ATP6V1A (ATPase H+ transporting V1 subunit A)
- ACP3 (acid phosphatase 3)
- CALCA (calcitonin related polypeptide alpha)
- CD68 (CD68 molecule)
- SH3BP2 (SH3 domain binding protein 2)
- CTSK (cathepsin K)
- TNFSF11 (TNF superfamily member 11)
- SEBOX (SEBOX homeobox)
- RGS12 (regulator of G protein signaling 12)
- USP6 (ubiquitin specific peptidase 6)
- FLRT2 (fibronectin leucine rich transmembrane protein 2)
- ZNF133 (zinc finger protein 133)
- SIGLEC15 (sialic acid binding Ig like lectin 15)
- PTH (parathyroid hormone)
- P2RY2 (purinergic receptor P2Y2)
- ONECUT2 (one cut homeobox 2)
- ATP6V0A1 (ATPase H+ transporting V0 subunit a1)
- CALCR (calcitonin receptor)
- TNFRSF11B (TNF receptor superfamily member 11b)
- ACP5 (acid phosphatase 5, tartrate resistant)
- TCIRG1 (T cell immune regulator 1, ATPase H+ transporting V0 subunit a3)
- THBS3 (thrombospondin 3)
- DNAH8 (dynein axonemal heavy chain 8)
- CTSS (cathepsin S)
- PTHLH (parathyroid hormone like hormone)
- TUBA1C (tubulin alpha 1c)
- RUNX2 (RUNX family transcription factor 2)
- MMP13 (matrix metallopeptidase 13)
- TNFRSF11A (TNF receptor superfamily member 11a)
- ALPG (alkaline phosphatase, germ cell)
- ALPP (alkaline phosphatase, placental)
- ALPL (alkaline phosphatase, biomineralization associated)
- ADAM12 (ADAM metallopeptidase domain 12)
- LYZ (lysozyme)
- MMP9 (matrix metallopeptidase 9)
- TXNRD2 (thioredoxin reductase 2)
- PTH1R (parathyroid hormone 1 receptor)
- TUBB2A (tubulin beta 2A class IIa)
- DIO3 (iodothyronine deiodinase 3)
- SPP1 (secreted phosphoprotein 1)
- TUBB (tubulin beta class I)
- ATP5F1B (ATP synthase F1 subunit beta)
- BGLAP (bone gamma-carboxyglutamate protein)
- SLC25A18 (solute carrier family 25 member 18)
- CA2 (carbonic anhydrase 2)
- CCL23 (C-C motif chemokine ligand 23)
- ADCY1 (adenylate cyclase 1)
- ACP2 (acid phosphatase 2, lysosomal)
- TP53 (tumor protein p53)
- PTPRC (protein tyrosine phosphatase receptor type C)
- YWHAZ (tyrosine 3-monooxygenase/tryptophan 5-monooxygenase activation protein zeta)
- TERF2 (telomeric repeat binding factor 2)
- ADAM28 (ADAM metallopeptidase domain 28)
- POT1 (protection of telomeres 1)
- PLAU (plasminogen activator, urokinase)
- VCL (vinculin)
- MAFB (MAF bZIP transcription factor B)
- ADAM8 (ADAM metallopeptidase domain 8)
- CCR1 (C-C motif chemokine receptor 1)
- H3-3A (H3.3 histone A)
- H3-3B (H3.3 histone B)
- ATP11A (ATPase phospholipid transporting 11A)
- TPP1 (tripeptidyl peptidase 1)
- AIF1 (allograft inflammatory factor 1)
- ITGAV (integrin subunit alpha V)
- VIM (vimentin)
- TPX2 (TPX2 microtubule nucleation factor)
- MMP2 (matrix metallopeptidase 2)
- FGF3 (fibroblast growth factor 3)
- TGFB2 (transforming growth factor beta 2)
- ALCAM (activated leukocyte cell adhesion molecule)
- IL1B (interleukin 1 beta)
- CCND1 (cyclin D1)
- SFRP4 (secreted frizzled related protein 4)
- CEBPB (CCAAT enhancer binding protein beta)
- PCNA (proliferating cell nuclear antigen)
- THBS1 (thrombospondin 1)
- CXCL12 (C-X-C motif chemokine ligand 12)
- NDUFAB1 (NADH:ubiquinone oxidoreductase subunit AB1)
- TERF1 (telomeric repeat binding factor 1)
- TGFB1 (transforming growth factor beta 1)
- MDM2 (MDM2 proto-oncogene)
- THRA (thyroid hormone receptor alpha)
- FRZB (frizzled related protein)
- TNFSF10 (TNF superfamily member 10)
- EWSR1 (EWS RNA binding protein 1)
- NFIB (nuclear factor I B)
- TGFBR2 (transforming growth factor beta receptor 2)
- GCGR (glucagon receptor)
- CCNB1 (cyclin B1)
- DLK1 (delta like non-canonical Notch ligand 1)
- CCL8 (C-C motif chemokine ligand 8)
- CASP6 (caspase 6)
- MSX1 (msh homeobox 1)
- ATP12A (ATPase H+/K+ transporting non-gastric alpha2 subunit)
- ATP4A (ATPase H+/K+ transporting subunit alpha)
- FN1 (fibronectin 1)
- CSF1 (colony stimulating factor 1)
- IL1R1 (interleukin 1 receptor type 1)
- PGM1 (phosphoglucomutase 1)
- CASR (calcium sensing receptor)
- TGFB3 (transforming growth factor beta 3)
- IBSP (integrin binding sialoprotein)
- HK2 (hexokinase 2)
- SPARC (secreted protein acidic and cysteine rich)
- IL6 (interleukin 6)
- ITGB1 (integrin subunit beta 1)
- SERPINA6 (serpin family A member 6)
- GUSB (glucuronidase beta)
- NFATC1 (nuclear factor of activated T cells 1)
- NR3C1 (nuclear receptor subfamily 3 group C member 1)
- S100A8 (S100 calcium binding protein A8)
- MITF (melanocyte inducing transcription factor)
- NFAT5 (nuclear factor of activated T cells 5)
- TNC (tenascin C)
- NF1 (neurofibromin 1)
